# sperm principal piece (GO:0097228)

Organism: Homo sapiens
Source: miEAA, GO Annotations indirect mature

microRNAs (251):
hsa-miR-1-3p, hsa-miR-106a-3p, hsa-miR-1185-5p, hsa-miR-1207-5p, hsa-miR-122-5p, hsa-miR-1233-5p, hsa-miR-1238-3p, hsa-miR-124-3p, hsa-miR-1245a, hsa-miR-1245b-3p, hsa-miR-125b-5p, hsa-miR-127-5p, hsa-miR-1273h-3p, hsa-miR-1273h-5p, hsa-miR-1289, hsa-miR-129-5p, hsa-miR-1298-3p, hsa-miR-1307-3p, hsa-miR-130a-3p, hsa-miR-130b-3p, hsa-miR-130b-5p, hsa-miR-1321, hsa-miR-139-5p, hsa-miR-141-3p, hsa-miR-143-3p,
hsa-miR-143-5p, hsa-miR-148b-3p, hsa-miR-149-3p, hsa-miR-150-3p, hsa-miR-150-5p, hsa-miR-1587, hsa-miR-183-5p, hsa-miR-190a-5p, hsa-miR-190b-5p, hsa-miR-1915-5p, hsa-miR-200a-3p, hsa-miR-208a-5p, hsa-miR-208b-5p, hsa-miR-214-3p, hsa-miR-23b-3p, hsa-miR-2467-3p, hsa-miR-25-3p, hsa-miR-26b-5p, hsa-miR-301a-3p, hsa-miR-301b-3p, hsa-miR-3074-5p, hsa-miR-30b-3p, hsa-miR-3124-3p, hsa-miR-3125, hsa-miR-3126-3p,
hsa-miR-3126-5p, hsa-miR-3135b, hsa-miR-3140-3p, hsa-miR-3148, hsa-miR-3154, hsa-miR-3166, hsa-miR-3171, hsa-miR-3183, hsa-miR-3184-5p, hsa-miR-3190-5p, hsa-miR-3198, hsa-miR-32-5p, hsa-miR-335-5p, hsa-miR-338-3p, hsa-miR-339-5p, hsa-miR-3618, hsa-miR-3619-5p, hsa-miR-3620-5p, hsa-miR-363-3p, hsa-miR-3652, hsa-miR-3665, hsa-miR-3666, hsa-miR-3668, hsa-miR-367-3p, hsa-miR-3678-3p,
hsa-miR-3679-5p, hsa-miR-3688-3p, hsa-miR-3689a-3p, hsa-miR-3689b-3p, hsa-miR-3689c, hsa-miR-370-3p, hsa-miR-376a-2-5p, hsa-miR-378a-3p, hsa-miR-378b, hsa-miR-378c, hsa-miR-378d, hsa-miR-378e, hsa-miR-378f, hsa-miR-378h, hsa-miR-378i, hsa-miR-3907, hsa-miR-3916, hsa-miR-3926, hsa-miR-3928-5p, hsa-miR-3934-3p, hsa-miR-3935, hsa-miR-3941, hsa-miR-3944-5p, hsa-miR-3976, hsa-miR-422a,
hsa-miR-423-5p, hsa-miR-4268, hsa-miR-4270, hsa-miR-4272, hsa-miR-4275, hsa-miR-4294, hsa-miR-4295, hsa-miR-4302, hsa-miR-4309, hsa-miR-431-5p, hsa-miR-4315, hsa-miR-4330, hsa-miR-4430, hsa-miR-4433b-5p, hsa-miR-4441, hsa-miR-4448, hsa-miR-4496, hsa-miR-4504, hsa-miR-4530, hsa-miR-4534, hsa-miR-4535, hsa-miR-4539, hsa-miR-454-3p, hsa-miR-4635, hsa-miR-4638-3p,
hsa-miR-4638-5p, hsa-miR-4641, hsa-miR-4643, hsa-miR-4646-3p, hsa-miR-466, hsa-miR-4672, hsa-miR-4674, hsa-miR-4688, hsa-miR-4690-3p, hsa-miR-4694-5p, hsa-miR-4697-3p, hsa-miR-4708-5p, hsa-miR-4711-3p, hsa-miR-4723-3p, hsa-miR-4728-5p, hsa-miR-4739, hsa-miR-4749-3p, hsa-miR-4753-3p, hsa-miR-4756-5p, hsa-miR-4763-3p, hsa-miR-4770, hsa-miR-4771, hsa-miR-4789-3p, hsa-miR-4790-5p, hsa-miR-4793-5p,
hsa-miR-4795-3p, hsa-miR-483-3p, hsa-miR-483-5p, hsa-miR-484, hsa-miR-486-3p, hsa-miR-492, hsa-miR-499a-3p, hsa-miR-499b-3p, hsa-miR-5003-3p, hsa-miR-500b-3p, hsa-miR-502-5p, hsa-miR-504-3p, hsa-miR-518a-3p, hsa-miR-5193, hsa-miR-5196-3p, hsa-miR-5197-5p, hsa-miR-541-5p, hsa-miR-542-3p, hsa-miR-548as-3p, hsa-miR-548s, hsa-miR-5579-3p, hsa-miR-5586-5p, hsa-miR-5589-3p, hsa-miR-564, hsa-miR-5683,
hsa-miR-5685, hsa-miR-574-5p, hsa-miR-576-3p, hsa-miR-582-5p, hsa-miR-583, hsa-miR-586, hsa-miR-6072, hsa-miR-6088, hsa-miR-6124, hsa-miR-615-3p, hsa-miR-634, hsa-miR-640, hsa-miR-6508-5p, hsa-miR-651-3p, hsa-miR-6510-5p, hsa-miR-6514-5p, hsa-miR-6516-5p, hsa-miR-657, hsa-miR-659-5p, hsa-miR-660-3p, hsa-miR-670-3p, hsa-miR-6721-5p, hsa-miR-6733-3p, hsa-miR-6743-5p, hsa-miR-6754-5p,
hsa-miR-6757-3p, hsa-miR-6769b-3p, hsa-miR-6771-3p, hsa-miR-6772-3p, hsa-miR-6778-5p, hsa-miR-6779-5p, hsa-miR-6780a-5p, hsa-miR-6785-5p, hsa-miR-6787-3p, hsa-miR-6799-5p, hsa-miR-6801-5p, hsa-miR-6804-5p, hsa-miR-6806-3p, hsa-miR-6809-3p, hsa-miR-6818-3p, hsa-miR-6841-3p, hsa-miR-6845-3p, hsa-miR-6859-5p, hsa-miR-6861-3p, hsa-miR-6867-5p, hsa-miR-6870-3p, hsa-miR-6873-5p, hsa-miR-6875-5p, hsa-miR-6879-3p, hsa-miR-6883-5p,
hsa-miR-6891-3p, hsa-miR-6893-3p, hsa-miR-7-1-3p, hsa-miR-7-2-3p, hsa-miR-7106-5p, hsa-miR-7110-3p, hsa-miR-7111-3p, hsa-miR-7112-5p, hsa-miR-7152-5p, hsa-miR-7158-5p, hsa-miR-761, hsa-miR-767-3p, hsa-miR-7702, hsa-miR-7843-3p, hsa-miR-7845-5p, hsa-miR-7977, hsa-miR-8055, hsa-miR-8060, hsa-miR-8063, hsa-miR-8067, hsa-miR-8076, hsa-miR-8079, hsa-miR-8082, hsa-miR-92a-3p, hsa-miR-92b-3p,
hsa-miR-934
